Gene set: Chlorpromazine
Species: Homo sapiens
Database: Harmonizome dataset DrugBank Drug Targets
Description: A substituted phenothiazine in which the ring nitrogen at position 10 is attached to C-3 of an N,N-dimethylpropanamine moiety. (Chemical Entities of Biological Interest Ontology, CHEBI_3647)
Link: http://www.drugbank.ca/drugs/DB00477
Set type: drug
Association: protein-drug associations by manual literature curation
Measurement: association by literature curation

Genes (34):
ABCB1 ABCB11 ADRA1A ADRA1B ADRA1D ADRA2A ADRA2B ADRA2C ALB BCHE CALM1 CHRM1 CHRM3 CYP1A2 CYP2D6 CYP2E1 DRD1 DRD2 DRD3 DRD4 DRD5 HRH1 HRH4 HTR1A HTR2A
HTR2B HTR2C HTR6 HTR7 KCNH2 ORM1 ORM2 SLC22A1 SMPD1
